# NPAS1 human tf ARCHS4 coexpression

Organism: Homo sapiens
Source: Enrichr library ARCHS4 TFs Coexp
Set type: genes whose expression correlates most with the named gene across public RNA-seq samples
Resource: http://amp.pharm.mssm.edu/archs4

Genes (299):
PPP5C, PIERCE1, PDXP, AURKAIP1, CILP2, CTB-50L17.10, NTMT1, ZNF787, ARMC6, SGTA, HMX1, DAZAP1, PRELID1, IDSP1, YBEY, DARS1, CBARP, ZNF598, UBE2M, ZMYND19, NPM3, NT5C3B, PHGDH, RAC3, DHX37,
PPP1R35, GADD45GIP1, RPS10, GPN3, UBALD1, CCDC124, STRN4, BOP1, IGHVII-30-43, HOXA11, EXD2, CTAG1A, NDUFB10, DRG2, CHLSN, POLRMT, PIN1, SRM, MYBL2, EMC6, GJD2, LRFN4, NME4, THOP1, PTOV1,
DDX54, BTBD2, DDT, KHSRP, HOXD11, TOMM40, DYNC2I2, EVA1B, FBRSL1, CCNQ, RFNG, EEF1A1P24, H2AX, NUBP2, MLST8, RP11-344H11.5, TMEM161A, NELFB, RPS8, CTD-2194F4.2, NDUFAF8, SCARF2, BTBD3, MRPL23, SMYD4,
ALYREF, GYPE, MZT2A, CCNO, DIPK1B, IPO4, RPL18, STK25, SAC3D1, PIGQ, INPP5E, PAGR1, RECQL4, RELA, CSNK1E, GFER, RP11-390G14.1, DVL1, HOXC4, ZNF703, H2AB3, BOLA2B, PSEN2, SAP30, PES1,
RBM42, CHCHD2P11, RNF40, CHAF1A, TRIP6, RPSA, FKBP10, PSMD3, MRPL28, PTBP1, PUSL1, DUS1L, RPSAP45, ADRM1, ZBTB12, SMG5, WDR5, MIER2, MYBBP1A, KCNH3, MARS1, MLH3, EEF1AKMT2, SH3GL1, FBXO9,
ERCC2, RP11-109L13.1, GIPC1, ZNF511, GTF3C5, MAP3K10, IKBIP, SF3A2, RPL35, CAD, CLTA, MRPL41, SYDE1, MTA1, IRAK1, PTBP3, ATP23, MAPK10, PAK4, UBA1, LONP1, NDUFB7, TMEM240, SNRPA, NAA10,
CHCHD10, HES4, ISL2, SSNA1, ECI1, CCT5P2, PPAN, RPS15, SRSF2, INO80E, ESPNL, NOC2L, TCOF1, POLR3H, LRP3, CCL3P1, TRMT61A, EMD, ATAD3B, H1-10, PGP, TIMM13, SCAND1, TRIM28, SNRPB,
RABAC1, PRMT1, ZNF3, HOXA4, PRR7, FDX2, MRPS2, MRPL4, RNF167, RP11-229A12.2, SENP3, STUB1, NCLN, PKMYT1, CCDC102A, RP3-399J4.2, CDKN2A, YIF1A, POP7, UBE2SP2, SLC25A10, U2AF2, B4GALT2, DCTPP1, CDC34,
CLPTM1, SF3B5, C1orf122, LEPROT, EIF5A, CHERP, MRPS12, NDUFA11, SPINDOC, TELO2, POLR2E, RPS2, ISOC2, UBE2S, METTL26, AHCY, EIF4EBP1, FOXD1, DHX30, TIFA, MAZ, ZNF775, LOC102724560, TTLL12, SPATC1L,
DBN1, PLPP6, CCDC86, CARM1, EIF3G, FBXL19, KLHL17, MRPL38, ANKDD1B, RPL9P8, PYCR1, ADISSP, ZDHHC8, COPS7B, NACC1, NT5DC2, C1QBP, MRPS34, RP1-272E8.1, ZNF768, MRPL12, HOXD13, RPS17, RPS16, TEX36,
RPL8, RDH14, CCDC85B, TRAP1, EEF2, RPS3A, ERF, IL17D, ADO, CASP7, NRTN, FARS2, ATP13A1, SCAF1, KDELR1, SMAP1, FOXC1, MZT2B, KIF7, RABL6, ANKRD34B, PPP1R14B, TMUB1, CDC37, MNX1,
PELP1, SARS2, CDT1, KLF16, GNL1, PMPCA, SNF8, AC008694.2, NENF, VARS1, RPS2P5, LMNB2, CDK16, RHPN1, ZNF282, MBD3, NME2, SAMD1, CTAG1B, CRB2, SLC1A5, AKT1S1, ATAD3A, KRCC1
